NFE2L2 (NFE2 like bZIP transcription factor 2) (part 4 of 6)
Homo sapiens, UniBind robust binding sites

Method: ChIP-seq peaks with a well-placed motif match, within 1000 bases of a transcription start site; from most of the collection's experiments

Genes with a site, most supported first, continued:
NSUN6, ARL5B, NEBL, ENSG00000231920, LINC02643, BMI1, AL158211.3, ENSG00000279819, PIP4K2A, ARMC3, ENSG00000228667, PRTFDC1, ENSG00000285859, AL512598.1, GPR158-AS1, PDSS1, SELENOOLP, ENSG00000279212, ABI1, ANKRD26, MASTL, YME1L1, ACBD5, AL160291.1, LRRC37A6P,
AL355501.1, WAC, ENSG00000254635, RNU6-1067P, SVIL, ENSG00000288874, JCAD, DNM1P17, ZEB1, ZEB1-AS1, ARHGAP12, EPC1, EPC1-AS1, ENSG00000233825, ENSG00000228816, NRP1, PARD3, ENSG00000226386, CUL2, CCNY, ENSG00000271335, MIR4683, ZNF37BP, ZNF33B, LOC105378268,
VN1R54P, LINC01264, SNORD3J, ENSG00000230555, ZNF485, CAP1P2, RASSF4, TMEM72-AS1, AL353801.3, ALOX5, ZNF488, ARHGAP22, VSTM4, HMGB1P50, OGDHL, TIMM23B-AGAP6, TIMM23B, PARG, ENSG00000226200, PRKG1, CSTF2T, LOC105378305, ZWINT, LOC124902546, ENSG00000232115,
IPMK, UBE2D1, BICC1, CCDC6, ANK3, AL592430.2, LINC00845, ARID5B, AC022387.2, AL133551.1, SIRT1, HERC4, MYPN, ATOH7, HNRNPH3, PBLD, RUFY2, AL359844.1, DDX50, KIFBP, TACR2, COL13A1, MACROH2A2, TYSND1, SAR1A,
EIF4EBP2, PALD1, PCBD1, UNC5B, ENSG00000230526, MICU1, ECD, FAM149B1, MRPS16, ENSG00000227540, PPP3CB, PPP3CB-AS1, RNU6-883P, BMS1P4-AGAP5, GLUD1P3, BMS1P4, ENSG00000290737, POFUT4, ENSG00000279689, ADK, AC063962.1, ENSG00000225652, RNA5SP321, LINC00856, PPIF,
AL133481.1, ZCCHC24, TMEM254, ENSG00000230091, ANXA11, PRXL2A, ENSG00000233703, AL844892.2, RNU1-19P, ENSG00000271880, ENSG00000272734, AL136982.7, SHLD2, MIR4678, AL138767.1, CFL1P1, LIPM, STAMBPL1, ACTA2, IFIT2, ENSG00000232229, RPP30, HECTD2, PPP1R3C, TNKS2,
TNKS2-DT, FGFBP3, FGFBP3-AS1, BTAF1, CEP55, RBP4, PLCE1, PLCE1-AS2, NOC3L, TBC1D12, AL138759.1, PDLIM1, SORBS1, ALDH18A1, RNU6-271P, TLL2, RNA5SP324, MIR607, LCOR, FRAT2, ENSG00000225850, RRP12, PGAM1, ZDHHC16, EXOSC1,
UBTD1, PI4K2A, MARVELD1, CNNM1, GOT1, ABCC2, NANOGP6, DNMBP, CHUK, ENSG00000227492, NDUFB8, ENSG00000255339, SEMA4G, MRPL43, TWNK, LZTS2, SFXN3, LBX1-AS1, BTRC, FGF8, KCNIP2, ARMH3, CUEDC2, C10orf95, C10orf95-AS1,
SLC68A1, SUFU, TRIM8, ARL3, SFXN2, CNNM2, LOC107984265, INA, PCGF6, MIR1307, AL121929.2, SH3PXD2A, STN1, SLK, ENSG00000289744, LOC102724351, SFR1, CFAP43, XPNPEP1, ADD3, ADD3-AS1, LOC105378482, RBM20, ENSG00000289954, PDCD4,
ENSG00000203497, ZDHHC6, VTI1A, AL139120.1, TCF7L2, CASP7, ENSG00000234393, LOC124900297, ENSG00000288933, ADRB1, AFAP1L2, TRUB1, VAX1, RAB11FIP2, CASC2, DENND10, SFXN4, GRK5, INPP5F, SEC23IP, WDR11, WDR11-DT, ATE1, ENSG00000226864, AC063960.2,
PLEKHA1, FAM24B-CUZD1, C10orf88, IKZF5, ACADSB, HMX3, BUB3, CHST15, LHPP, FAM53B, AL731577.1, CTBP2, FANK1, FANK1-AS1, AL589787.2, CLRN3, MKI67, GLRX3, FP565171.1, PPP2R2D, STK32C, LRRC27, AL451069.2, ECHS1, MTG1,
CYP2E1, OR4F2P, BET1L, ENSG00000289568, AC136475.3, IFITM1, IFITM3, AC136475.5, RN7SL838P, LOC124906938, PHRF1, IRF7, AP006621.4, PANO1, PIDD1, POLR2L, DUSP8, KRTAP5-AS1, SYT8, AC051649.1, ASCL2, TSPAN32, C11orf21, CD81, CD81-AS1,
CARS1, AC108448.3, MRGPRG, MRGPRG-AS1, MRGPRE, XNDC1CP, NUP98, PGAP2, AC090587.2, MIR4687, LINC02749, TRIM21, ENSG00000291144, OR51T1, AC113331.1, HBE1, ENSG00000236248, HBG2, TRIM34, TRIM5, LOC124902623, RRP8, ILK, AC091564.2, AC091564.6,
TPP1, OR2AG2, OR6A2, ZNF214, NLRP14, COX6CP5, TUB, TUB-AS1, KRT8P41, AP006259.1, DENND5A, IPO7, LYVE1, USP47, AC124276.1, ENSG00000255400, MIR6124, ENSG00000254680, AC009806.1, AC013549.3, LINC00958, RASSF10, ENSG00000254670, BMAL1, ENSG00000290083,
PDE3B, CYP2R1, CALCB, PLEKHA7, ENSG00000290957, PIK3C2A, SERGEF, SAAL1, ENSG00000255254, TSG101, ENSG00000289499, ENSG00000256282, TMEM86A, ENSG00000255270, ENSG00000270607, NAV2-AS3, NELL1, ENSG00000254906, ENSG00000171714, BBOX1, LGR4, LINC02758, LINC02742, DNAJC24, ENSG00000281880,
LOC124902847, WT1, PRRG4, QSER1, TCP11L1, CSTF3, CSTF3-DT, HIPK3, FBXO3, LINC02722, LMO2, CAPRIN1, LOC101929918, SLC1A2-AS1, SLC1A2, SLC1A2-AS2, PAMR1, RAG1, TRAF6, ENSG00000280331, AC068205.2, AC087521.1, ACCSL, ALX4, CD82-AS1,
TP53I11, ENSG00000254427, CHST1, LINC02716, PHF21A, CREB3L1, AMBRA1, ATG13, HARBI1, ZNF408, ARHGAP1, AC021573.1, CSTPP1, PACSIN3, DDB2, NR1H3, ACP2, SPI1, AC090559.2, PTPMT1, KBTBD4, NDUFS3, MTCH2, PTPRJ, OR4C45,
APLNR, AP000781.1, RTN4RL2, SLC43A1, UBE2L6, YPEL4, CLP1, ENSG00000289621, FAM111A, FAM111A-DT, LOC100422399, DTX4, OR5BR1P, OR4D9, LINC02739, OR10Y1P, STX3, ENSG00000270929, OOSP4A, MS4A3, PRPF19, ENSG00000257052, TMEM132A, VPS37C, VWCE,
CPSF7, SDHAF2, ENSG00000256591, LOC105369329, DAGLA, MYRF, MYRF-AS1, TMEM258, FEN1, MIR611, RAB3IL1, LINC02733, INCENP, AP002793.1, AP001363.2, AHNAK, EEF1G, ENSG00000289562, B3GAT3, INTS5, SNORA57, CSKMT, ENSG00000255432, C11orf98, LBHD1,
UQCC3, HNRNPUL2, HNRNPUL2-BSCL2, TTC9C, ZBTB3, POLR2G, STX5, STX5-DT, TEX54, RNU2-2, LGALS12, SPINDOC, MARK2, RCOR2, NAA40, COX8A, ENSG00000256100, OTUB1, DNAJC4, VEGFB, AP001453.1, PLCB3, CATSPERZ, RPS6KA4, SLC22A11,
ENSG00000289058, SF1, ENSG00000269038, MAP4K2, MEN1, EHD1, MIR194-2HG, ATG2A, CDCA5, ZFPL1, ZNHIT2, AP003068.3, ENSG00000278952, MRPL49, FAU, SPDYC, CDC42EP2, TIGD3, ENSG00000289231, ENSG00000290057, AP000769.2, ENSG00000278217, MASCRNA, LTBP3, PCNX3,
MIR4690, KAT5, AP5B1, FIBP, SART1, AP006287.3, GAL3ST3, PACS1, LOC124902694, RAB1B, ENSG00000254762, AP001107.3, ENSG00000289560, RIN1, AP001107.5, DPP3, ENSG00000255517, ZDHHC24, ACTN3, RBM14, RBM14-RBM4, ENSG00000179038, ANKRD13D, SSH3, RAD9A,
TBC1D10C, AIP, PITPNM1, AP003385.3, TBX10, FAM86C2P, UNC93B1, CHKA, ENSG00000255236, PPP6R3, CPT1A, IGHMBP2, MRPL21, MYEOV, ENSG00000260877, LINC02747, CTTN, ENSG00000246889, AP001271.1, SHANK2, NUMA1, LRRC51, LRTOMT, LAMTOR1, CLPB,
ENSG00000256007, ARAP1-AS2, ENSG00000285693, ATG16L2, ENSG00000289625, ARHGEF17-AS1, MRPL48, ENSG00000256898, UCP2, AP003717.4, C2CD3, PPME1, PGM2L1, AP001085.1, MIR548AL, RN7SKP297, ENSG00000286943, OR2AT2P, OR2AT4, ENSG00000284722, AP001972.4, ENSG00000255136, AP001972.2, ARRB1, KLHL35,
GDPD5, SERPINH1, DGAT2, DGAT2-DT, UVRAG, WNT11, EMSY, EMSY-DT, TSKU-AS1, CAPN5, KCTD14, AP003086.1, TENM4-AS1, DLG2, TMEM126B, TMEM126A, ENSG00000254699, MIR6755, ME3, PRSS23, CHORDC1, ENSG00000280367, FAT3, SLC36A4, BKGD,
ENSG00000284057, MED17, MRE11, ANKRD49, PIWIL4, AP000943.1, ENSG00000255666, CWC15, KDM4D, SRSF8, ENSG00000270578, SESN3, MIR1260B, CCDC82, JRKL, ENSG00000255679, BIRC3, MMP10, MMP1, DYNC2H1, CASP4, MSANTD4, AASDHPPT, KBTBD3, AP003173.1,
ALKBH8, NPAT, ATM, DDX10, ENSG00000289465, RDX, POU2AF3, BTG4, MIR34C, MIR34B, LAYN, DIXDC1, TIMM8B, SDHD, ENSG00000255292, IL18, NNMT, SIDT2, PCSK7, RNF214, AP000757.2, JAML, CD3D, ARCN1, MIR6716,
ENSG00000255239, CENATAC, ENSG00000255121, SLC37A4, VPS11, LOC124902769, HMBS, RNF26, ENSG00000263873, TRIM29, AP001977.1, JHY, HSPA8, AP001970.1, GRAMD1B, OR10S1, VWA5A, OR8G2P, OR8G7P, OR8B8, OR8B12, SPA17, SIAE, MSANTD2, MSANTD2-AS1,
CCDC15, CCDC15-DT, EI24, STT3A, ENSG00000149557, ENSG00000260209, DDX25, PUS3, CDON, DCPS, TIRAP-AS1, ST3GAL4, GSEC, LOC105369558, ENSG00000289398, ENSG00000289223, APLP2, NTM-AS3, IGSF9B, ENSG00000255327, ENSG00000256540, WNK1, ADIPOR2, CACNA2D4, AC005342.2,
DCP1B, AC005342.1, ENSG00000256902, FKBP4, ITFG2-AS1, ENSG00000234589, AC005865.2, ENSG00000291189, CRACR2A, ENSG00000283138, TIGAR, ENSG00000272921, AKAP3, NDUFA9, ENSG00000255639, PLEKHG6, SCNN1A, TAPBPL, CD27-AS1, VAMP1, ENSG00000269968, CHD4, ENSG00000285238, PIANP, COPS7A,
AC125494.3, ENSG00000288814, P3H3, CDCA3, USP5, TPI1, ENSG00000111671, RPL13P5, C12orf57, RNU7-1, U47924.2, EMG1, PHB2, ENSG00000290146, RBP5, ACSM4, RPS20P28, C3AR1, M6PR, CD69, MAGOHB, LINC02366, TAS2R18P, MANSC1, GPR19,
CDKN1B, AC008115.1, ENSG00000289766, EMP1, ATF7IP, RERG, LOC124902888, ENSG00000256994, ENSG00000256879, IAPP, PYROXD1, RECQL, GOLT1B, LDHB, ENSG00000285854, SOX5-AS1, ENSG00000256482, BCAT1, ENSG00000255921, DNAI7, ETFRF1, KRAS, AC087239.1, ENSG00000289928, LMNTD1,
RASSF8, RASSF8-AS1, AC022509.3, SSPN, INTS13, FGFR1OP2, TM7SF3, MED21, BMAL2, FAR2, FAR2-AS1, ERGIC2, TMTC1, ENSG00000226472, ENSG00000290531, SINHCAF, ANKRD49P2, DENND5B, DENND5B-AS1, ENSG00000233381, ENSG00000276058, ENSG00000252204, AC016957.2, YARS2, AC087588.3,
ALG10, LINC02963, ENSG00000257718, REDIC1, LRRK2, LINC01779, CNTN1, PDZRN4, AC006197.2, PRICKLE1, PUS7L, IRAK4, ENSG00000273015, AC025031.4, LOC124902923, PCED1B-AS1, AC004466.1, AC121338.1, VDR, AC121338.2, ASB8, CACNB3, DRC2, RPL32P27, ARF3,
ENSG00000272822, DDN-AS1, DDN, LMBR1L, C1QL4, DNAJC22, MCRS1, PRPF40B, FMNL3, BCDIN3D, RACGAP1, SMARCD1, MIR1293, LARP4, TMT1A, ENSG00000289695, SLC11A2, RNU6-199P, DAZAP2, CELA1, AC068987.2, TAMALIN, KRT80, KRT7, KRT7-AS,
ENSG00000257830, AC055716.3, KRT78, ENSG00000241146, TNS2, TNS2-AS1, RARG, SLC61A1, ESPL1, MYG1-AS1, PRR13, ENSG00000257379, MAP3K12, TARBP2, AC023509.3, HOXC10, ENSG00000251151, ENSG00000273049, MIR3198-2, CBX5, HNRNPA1, ENSG00000289154, NFE2, MIR148B, ENSG00000258086,
AC079313.2, ENSG00000289854, ZNF385A, ITGA5, ENSG00000257477, GTSF1, NCKAP1L, NEUROD4, ENSG00000257390, CDK2, PMEL, AC025162.1, ERBB3, RPL41, ZC3H10, ESYT1, AC034102.6, MYL6, MYL6B-AS1, SMARCC2, AC073896.4, NABP2, ANKRD52, CS, ENSG00000257303,
PAN2, TIMELESS, GLS2, ENSG00000285528, ENSG00000273536, NAB2, LRP1, SHMT2, AC137834.2, LOC124902947, ARHGAP9, MARS1, MIR616, DDIT3, MBD6, DCTN2, ARHGEF25, AGAP2-AS1, CDK4, CYP27B1, LRIG3, LRIG3-DT, TAFA2, USP15, MIR6125,
SRGAP1, RASSF3-AS1, RASSF3, TBC1D30, GNS, ENSG00000288591, LOC124902953, HMGA2, TMBIM4, ENSG00000228144, DYRK2, PSMC6P2, NUP107, LOC100507250, ENSG00000257818, AC020656.2, YEATS4, FRS2, RAB3IP, KCNMB4, ZFC3H1, FAABTP, AC011601.1, RAB21, LOC100128674,
ENSG00000257364, GLIPR1, ENSG00000257839, NAP1L1, SYT1, RNA5SP363, ENSG00000238842, TMTC2, ALX1, RASSF9, RLIG1, TMTC3, CEP290, KITLG, LOC105369885, AC010201.3, ENSG00000257725, AC025164.2, LINC01619, BTG1, ENSG00000245904, LINC02391, ENSG00000257512, UBE2N, MRPL42,
CEP83, CEP83-DT, TMCC3, LOC100287148, VEZT, FGD6, ENSG00000289510, LTA4H, RN7SKP11, RNU4-41P, ENSG00000225185, BLTP3B, BLTP3B-DT, ENSG00000257489, GOLGA2P5, CHPT1, DRAM1, AC084398.2, NUP37, PARPBP, IGF1, HCFC2, GLT8D2, TXNRD1-AS1, AC089985.1,
APPL2, AC078874.1, C12orf75, NUAK1, ENSG00000257611, AC079174.1, CKAP4, AC079385.2, AC007695.1, TMEM263, TMEM263-DT, MTERF2, ENSG00000289344, PRDM4, ENSG00000258072, WSCD2, SART3, ISCU, SSH1, SVOP, ENSG00000279630, ALKBH2, UNG, FAM222A, GLTP,
AC007834.1, GIT2, ANKRD13A, ENSG00000280426, ENSG00000289311, ANAPC7, PPTC7, HVCN1, CCDC63, VHRT, ENSG00000257539, SH2B3, ENSG00000257767, HECTD4, DDX54, RITA1, SDS, RBM19, TBX3-AS1, MED13L, AC079384.2, LINC00173, ENSG00000290033, TESC, ENSG00000258285,
TAOK3, LOC105370024, HSPB8, MIR1178, CIT, RAB35, RAB35-AS1, PXN-AS1, PXN, RNU4-2, PLA2G1B, CABP1, UNC119B, HNF1A, ENSG00000279001, CAMKK2, ANAPC5, RNF34, ENSG00000256742, RHOF, TIALD, IL31, B3GNT4, VPS33A, ENSG00000256861,
ENSG00000252192, ENSG00000280138, PITPNM2, CDK2AP1, KMT5A, RILPL2, AC145423.3, AC068790.3, AC068790.2, AC068790.5, AC068790.6, LOC105370047, ENSG00000280354, NCOR2, BRI3BP, AACS, LINC02372, LOC105370061, AC079949.1, AC079949.2, AC079949.5, SLC15A4, AC117373.2, STX2, RAN,
ADGRD1, ENSG00000280217, ENSG00000230294, AC073578.2, EP400, AC137590.2, EP400P1, PGAM5, ZNF140, ZNF891, ZNF10, ENSG00000256825, MPHOSPH8, XPO4, SKA3, MRPL57, TNFRSF19, C1QTNF9B, ENSG00000273167, MTMR6, CDK8, ENSG00000230256, USP12, ENSG00000230641, RPL21,
ENSG00000234772, ENSG00000275294, GTF3A, LNX2, ENSG00000186184, PDX1, PAN3, ENSG00000261485, ENSG00000236258, ENSG00000232117, ENSG00000215049, ENSG00000289302, ENSG00000225039, UBE2L5, AL353648.1, ENSG00000236094, TEX26-AS2, HSPH1, B3GLCT, N4BP2L2, ALG5, EXOSC8, SUPT20H, PROSER1, NHLRC3,
FOXO1, ELF1, MTRF1, RGCC, AKAP11, ENSG00000271216, EPSTI1, ENSG00000226519, ENSG00000289852, ENSG00000225727, TSC22D1-AS1, NUFIP1, GPALPP1, GTF2F2, AL138963.4, COG3, LCP1, LRRC63, RUBCNL, RNU2-6P, LRCH1, ESD, HTR2A-AS1, AL157369.1, SUCLA2-AS1,
RCBTB2, AL157813.1, ENSG00000289900, FNDC3A, CAB39L, SETDB2, RCBTB1, KPNA3, AL136301.1, TRIM13, MIR3613, RPS4XP16, TMEM272, ENSG00000285444, ENSG00000279677, NEK5, LOC101929657, THSD1, CKAP2, CKAP2-DT, SUGT1, SUGT1-DT, ENSG00000237092, TDRD3, AL512452.1,
BORA, MZT1, DIS3, PIBF1, SSR1P2, TBC1D4, KCTD12, MYCBP2, LOC127898562, NDFIP2, NDFIP2-AS1, SPRY2, AL354811.2, GPC6, ENSG00000289878, GPR180, SOX21, SOX21-AS1, DNAJC3, DNAJC3-DT, MBNL2, FARP1, DOCK9, TM9SF2, ENSG00000203441,
PCCA, ENSG00000274605, GGACT, TMTC4, ENSG00000289594, FGF14-IT1, FGF14-AS2, TPP2, TEX30, ERCC5, AL359745.1, EFNB2, NALF1, TNFSF13B, MIR8073, NAXD, NAXD-AS1, AL442128.2, AL139384.2, PCID2, CUL4A, GAS6, GAS6-DT, ENSG00000260910, UPF3A,
CHAMP1, OR4U1P, OR11H6, TTC5, AL356019.1, PARP2, AL355075.4, RPPH1, RNA5SP382, PNP, RNASE12, ENSG00000259060, RNASE1, ENSG00000259130, LOC101929718, NDRG2, ARHGEF40, AL161668.1, OR5AU1, HNRNPC, SUPT16H, LOC107984643, TRAV33, TRD-AS1, ENSG00000259003,
ENSG00000259054, OXA1L, OXA1L-DT, SLC7A7, MRPL52, REM2, ENSG00000237054, HAUS4, MIR4707, ACIN1, C14orf119, HOMEZ, BCL2L2-PABPN1, NGDN, THTPA, AL136419.3, NRL, PCK2, PSME1, EMC9, RNF31, PSME2, ENSG00000259529, IRF9, TM9SF1,
ENSG00000288820, GMPR2, NEDD8, NEDD8-MDP1, CIDEB, LTB4R, LTB4R2, NFATC4, ENSG00000258657, ENSG00000287481, STXBP6, G2E3, AL352984.1, ARHGAP5, ENSG00000258655, AL136298.1, SPTSSA, EAPP, CFL2, SEPTIN7P1, NFKBIA, MBIP, AL132857.1, NKX2-8, PAX9,
SLC25A21, SLC25A21-AS1, MIPOL1, PNN-AS1, DORIP1, ENSG00000258633, FKBP3, FANCM, LRR1, RPL36AL, MGAT2, POLE2, ARF6, MIR6076, SOS2, CDKL1, AL359397.1, SAV1, ENSG00000289866, PYGL, TRIM9, FRMD6, PTGER2, ENSG00000289424, TXNDC16,
GPR137C, ERO1A, FERMT2, AL352979.4, ENSG00000258503, AL365295.2, BMP4, LOC124903317, CDKN3, ENSG00000285774, SAMD4A, GCH1, PELI2, AL355073.1, LINC02284, TMEM260, LOC124903324, AP5M1, EXOC5, NAA30, DAAM1, GPR135, LRRC9, AL133299.1, PCNX4,
PCNX4-DT, ENSG00000258563, SIX4, TRMT5, LINC03033, LINC01303, SNAPC1, SYT16, ESR2, AL161756.1, HSPA2-AS1, PLEKHG3, CHURC1-FNTB, CHURC1, MIR4706, MAX, LINC02324, AL355076.2, ATP6V1D, EIF2S1, PLEK2, PLEKHH1, PIGH, ARG2, ZFYVE26,
RAD51B, AL133313.1, ACTN1-DT, EXD2, ADAM21, SYNJ2BP, SYNJ2BP-COX16, AC004817.3, AC004817.5, SIPA1L1, RGS6, MIR7843, DCAF4, AC005280.1, RIOX1, ACOT4, ENSG00000288797, ACOT6, DNAL1, MIDEAS-AS1, LINC02274, PTGR2, ENSG00000258653, ALDH6A1, NPC2,
ISCA2, YLPM1, EIF2B2, AF111167.1, ENSG00000289340, TTLL5, ERG28, AF111169.3, LINC01629, LINC02288, CIPC, ENSG00000259164, NRXN3, AF123462.1, DIO2, DIO2-AS1, TSHR, STON2, AL049775.2, EFCAB11, ENSG00000259053, AL139193.1, LINC02321, RPS6KA5, AL135818.1,
LOC100128939, TRIP11, CPSF2, NDUFB1, RIN3, CHGA, AL132642.1, OTUB2, IFI27, SERPINA1, ENSG00000289541, AL049839.3, DICER1, DICER1-AS1, SYNE3-AS1, LOC124903372, ENSG00000259084, ENSG00000275033, PAPOLA, ENSG00000260806, VRK1, CCDC85C, AL160313.1, CYP46A1, EML1,
MIR151B, YY1, SLC25A29, MIR345, RN7SL523P, ENSG00000275161, AL355836.2, DIO3, ENSG00000258404, LINC00239, PPP2R5C, ENSG00000289049, ENSG00000259088, AL118558.3, ENSG00000289482, MOK, CINP, TECPR2, ANKRD9, RCOR1, AL132801.1, TRAF3, CDC42BPB, ENSG00000289207, ENSG00000288610,
TNFAIP2, ENSG00000259717, BAG5, COA8, ENSG00000256500, ADSS1, AL583722.2, CLBA1, CDCA4, GPR132, BTBD6, ENSG00000279495, IGHM, ENSG00000259425, ENSG00000291163, NIPA1, NIPA2, ENSG00000248334, GOLGA8M, AC127522.1, LCIIAR, MTMR10, ENSG00000259720, OTUD7A, CHRNA7,
SCG5, AC123768.5, GREM1, GREM1-AS1, EMC7, PGBD4, GOLGA8A, GOLGA8B, CDIN1, ENSG00000261635, MEIS2, ENSG00000288808, TMCO5A, RASGRP1, LOC105370777, ENSG00000259269, THBS1, EIF2AK4, ANKRD63, RNA5SP392, KNSTRN, BAHD1, RPUSD2, RMDN3, GCHFR,
DNAJC17, ZFYVE19, OIP5-AS1, NDUFAF1, ITPKA, RPAP1, TYRO3, LOC105370791, MGA, MAPKBP1, SPTBN5, LOC105370792, EHD4, PLA2G4E-AS1, VPS39, ENSG00000261002, TMEM87A, GANC, RNU6-188P, HAUS2, LRRC57, ENSG00000285942, STARD9, ENSG00000260282, UBR1,
CCNDBP1, AC068724.1, LOC124903478, RN7SL487P, TP53BP1, PDIA3, CATSPER2P1, SERF2, MFAP1, FRMD5, GOLM2, ENSG00000289277, CTDSPL2, ENSG00000259595, SPG11, B2M, PATL2, AC051619.6, SLC28A2-AS1, AC051619.11, GATM, AC025580.3, AFG2B, ENSG00000259354, SLC30A4,
ENSG00000179362, AC090527.3, FBN1, FBN1-DT, CEP152, ENSG00000259700, SHC4, EID1, SECISBP2L, MIR4716, AHCYP7, ENSG00000273674, GLDN, SCG3, LYSMD2, TMOD3, LEO1, AC090970.2, AC090970.1, ENSG00000259709, GNB5, ENSG00000259577, ARPP19, RSL24D1, NEDD4,
TEX9, TCF12-DT, TCF12, RPS13P7, ALDH1A2, LIPC, AC018904.2, ADAM10, ENSG00000286897, MINDY2, MINDY2-DT, ENSG00000259353, ENSG00000259738, CCNB2, MYO1E, GTF2A2, BNIP2, ENSG00000259238, ENSG00000240163, ANXA2, RORA, C2CD4A, TPM1, RAB8B, APH1B,
USP3-AS1, CIAO2A, CSNK1G1, PCLAF, ENSG00000259316, OAZ2, SPG21, MTFMT, RASL12, KBTBD13, PDCD7, SNORA24B, RNU5B-1, IGDCC4, DENND4A, DIS3L, DIS3L-AS1, TIPIN, LINC01169, ENSG00000259347, MAP2K5, MAP2K5-DT, PIAS1, FEM1B, ENSG00000260657,
ITGA11, CORO2B, PAQR5-DT, KIF23, KIF23-AS1, UACA, LRRC49, LARP6, PARP6, BBS4, HIGD2B, NPTN, CD276, LOXL1, STOML1, PML, SEMA7A, ARID3B, ULK3, SCAMP2, MPI, FAM219B, SCAMP5, LOC124900369, PRMT2IP,
AC105020.6, SNX33, ENSG00000187812, ENSG00000291009, UBE2Q2, NRG4, ISL2, RCN2, LOC105370906, ENSG00000280359, AC104758.2, CHRNA5, ENSG00000279421, ENSG00000290426, ADAMTS7, CTSH, RASGRF1-AS1, TMED3, ENSG00000259642, AC015871.4, BCL2A1, ZFAND6, FAH, ABHD17C, CEMIP,
ENSG00000277782, TLNRD1, IL16, STARD5, LOC105370921, ENSG00000289704, ENSG00000289703, ENSG00000259315, ENSG00000279758, WHAMM, SH3GL3, UBE2Q2P11, ENSG00000259774, ENSG00000176700, ENSG00000291159, WDR73, NMB, LOC124900361, ENSG00000286505, ENSG00000259560, NTRK3, MRPS11, MRPL46, AEN, MFGE8,
ENSG00000259699, FANCI, POLGARF, ENSG00000279708, MIR9-3HG, AC133637.2, MIR9-3, RHCG, TICRR, KIF7, WDR93, PEX11A, AP3S2, GDPGP1, CIB1, ENSG00000284626, TTLL13, ENSG00000261147, NGRN, ENSG00000275674, BLM, CRTC3-AS1, FURIN, FAM174B, CHD2,
MIR3175, RGMA, MIR1469, RNA5SP401, FAM169BP, ENSG00000259424, SYNM, TTC23, LRRC28, AC015660.5, LYSMD4, LINS1, ASB7, ENSG00000259579, ALDH1A3-AS1, ENSG00000259755, PCSK6, PCSK6-AS1, ENSG00000289271, LOC124903567, OR4F6, POLR3K, SNRNP25, NPRL3, HBM,
HBQ1, FAM234A, PGAP6, RPL23AP5, NME4, MIR5587, MCRIP2, WDR90, ENSG00000228201, RHOT2, RHBDL1, STUB1-DT, WDR24, Z92544.2, Z97653.1, HAGHL, CIAO3, RPUSD1, CHTF18, CEROX1, TPSG1, UBE2I, AC120498.9, ENSG00000280231, MAPK8IP3,
NUBP2, SPSB3, NDUFB10, SNORA64, ENSG00000255513, TBL3, ENSG00000277602, SYNGR3, NTHL1, TSC2, RAB26, TEDC2, ENSG00000260874, TBC1D24, ATP6V0C, ENSG00000259784, AMDHD2, PDPK1, ELOB, AC092117.1, SNORA3C, PRSS30P, FLYWCH2, KREMEN2, PAQR4,
PKMYT1, AC004233.3, ENSG00000289281, AC004233.1, AC004233.2, RNU1-125P, ZSCAN10, OR1F1, LINC00921, ENSG00000290183, AC025283.2, SLX4, DNASE1, ADCY9, LOC105371062, SRL, LINC01569, TFAP4, CORO7-PAM16, CORO7, CDIP1, GLYR1, NAGPA, EEF2KMT, ENSG00000285567,
ENSG00000260289, ENSG00000140650, TMEM186, ENSG00000260350, CARHSP1-DT, GRIN2A, ATF7IP2, EMP2, MTND5P33, CIITA, RMI2, LOC105371083, ENSG00000262703, LITAF, TXNDC11, SNX29, NPIPB2, ENSG00000175604, ENSG00000259899, AC109597.2, CPPED1, ENSG00000262097, MIR193BHG, PARN, AC138932.5,
RRN3, ENSG00000260735, NDE1, MARF1, MIR484, AC026401.2, ENSG00000280429, TMC7, SYT17, ENSG00000280265, TMC5, KNOP1, IQCK, ENSG00000285303, LDAF1, DNAH3, SMG1P3, AC005632.3, UQCRC2, AC092119.2, MOSMO, AC092119.3, SMG1P1, RRN3P3, ENSG00000291060,
SCNN1G, UBFD1, EARS2, NDUFAB1, PRKCB, CACNG3, RBBP6, LINC01567, ENSG00000262587, LCMT1P1, LINC02175, LCMT1, LCMT1-AS1, ENSG00000261045, AC145285.6, ATP2A1, ATP2A1-AS1, AC009093.6, ENSG00000198106, ENSG00000289029, ENSG00000205534, ENSG00000279583, SLC7A5P1, ENSG00000288632, QPRT,
SPN, ENSG00000280607, PRRT2, ENSG00000238045, ENSG00000280893, ENSG00000281348, SEZ6L2, ASPHD1, TAOK2, TBX6, YPEL3, YPEL3-DT, MAPK3, CD2BP2, ENSG00000260219, TBC1D10B, SEPTIN1, SEPHS2, ZNF747, ZNF747-DT, ENSG00000261459, ENSG00000288983, PHKG2, RNF40, CFAP119,
BCL7C, MIR762, CTF1, FBXL19, FBXL19-AS1, ORAI3, VKORC1, ENSG00000255439, BCKDK, KAT8, AC135050.5, PYCARD, PYCARD-AS1, PYDC1, ITGAX, ZNF843, AC026471.3, AHSP, ENSG00000260472, ZNF267, HDIP1, GPT2, DNAJA2, DNAJA2-DT, ABCC12,
SIAH1, TENT4B, ENSG00000261092, CYLD, MIR3181, ENSG00000260057, MPHOSPH10P1, ENSG00000261804, RPGRIP1L, FTO, ENSG00000245694, IRX5, ENSG00000289307, ENSG00000279030, CES1, CES5A, CETP, CPNE2, PLLP, CIAPIN1, COQ9, CCDC102A, ENSG00000288753, SPMIP8, USB1,
ZNF319, CFAP20, ENSG00000260927, GINS3, AC009118.2, SLC38A7, BEAN1, AC010542.4, ENSG00000260650, CMTM3, CMTM4, DYNC1LI2, DYNC1LI2-DT, ENSG00000288854, RRAD, CIAO2B, CES2, CES3, B3GNT9, TRADD, HSF4, MATCAP1, E2F4, LRRC36, KCTD19,
TPPP3, ZDHHC1, GFOD2, EDC4, LCAT, SLC12A4, DPEP2, NFATC3, AC020978.4, PLA2G15, SLC7A6OS, PRMT7, SMPD3, AC099521.3, ZFP90, CDH1, RNA5SP429, AC099314.1, TANGO6, VPS4A, PDF, CYB5B, EXOSC6, AARS1, IL34,
ENSG00000279569, ENSG00000261348, DHODH, PMFBP1, ZFHX3, ENSG00000261227, RFWD3, TMPOP2, MLKL, AC099508.1, BCAR1, ENSG00000280152, CFDP1, AC009163.7, GABARAPL2, ADAT1, ENSG00000287194, DUXB, LINC02125, MIR4719, NUDT7, WWOX, AC027279.2, MAF, ENSG00000260213,
C16orf46-AS1, C16orf46, ENSG00000245059, GCSH, ENSG00000260643, ENSG00000284512, PKD1L2, ENSG00000279021, ENSG00000279841, AC009063.3, MLYCD, MBTPS1, ENSG00000260018, TAF1C, KLHL36, USP10, CRISPLD2, ENSG00000260340, KIAA0513, ENSG00000289551, LINC02139, AC026469.1, MIR5093, AC092127.1, GINS2,
AC018695.9, COX4I1, EMC8, AC135012.2, FOXF1, FOXL1, ENSG00000289423, FBXO31, ZCCHC14, ZCCHC14-DT, KLHDC4, AC126696.1, MIR6775, SLC7A5-AS1, ZFPM1, ZFPM1-AS1, ZC3H18, ENSG00000289151, IL17C, APRT, CBFA2T3, ENSG00000256982, ACSF3, LINC00304, ZNF778,
ZNF778-DT, ANKRD11-AS2, RPL13, ENSG00000200084, CPNE7, ZNF276, SPIRE2, ENSG00000198211, MC1R, DBNDD1, DRC4, AC133919.2, RPH3AL-AS1, RPH3AL, ENSG00000262294, VPS53, TLCD3A, NXN, TIMM22, AC144836.1, YWHAE, CRK, MYO1C, INPP5K, PITPNA-AS1,
PITPNA, SLC43A2, PRPF8, AC130343.2, SERPINF1, RPA1, SMYD4, RTN4RL1-AS1, MIR212, MIR132, SMG6, SRR, SGSM2, METTL16, MIR6776, RAP1GAP2-AS1, CTNS, SHPK, ENSG00000262304, NCBP3, P2RX1, ATP2A3, ANKFY1, RN7SL774P, AC118754.2,
SMTNL2, AC091153.2, MED11, AC091153.4, CXCL16, ZMYND15, VMO1, ENSG00000280254, GLTPD2, MINK1, RNF167, SLC25A11, ENO3, KIF1C, INCA1, ENSG00000227495, ZFP3, ZFP3-DT, NUP88, RPAIN, PIMREG, PITPNM3, TEKT1, SPICP3, ENSG00000215067,
RNASEK, RNASEK-C17orf49, BCL6B, ASGR1, CLDN7, SLC2A4, ENSG00000224647, TMEM102, AC113189.1, ENSG00000181222, TNFSF13, AC016876.3, EIF4A1, ENSG00000264772, MPDU1, MPDU1-AS1, SOX15, ATP1B2, WRAP53, TP53, KDM6B, ENSG00000288748, ENSG00000288929, CHD3, CNTROB,
TRAPPC1, ENSG00000275011, ENSG00000214999, VAMP2, ENSG00000263620, AURKB, LINC00324, SLC25A35, LOC124903916, RPL26, ENSG00000263809, ENSG00000288750, CFAP52, STX8, USP43, AC118755.2, SCO1, ADPRM, AC015908.4, MAP2K4, RPL21P122, MIR548H3, HS3ST3A1, TEKT3, TVP23C,
TVP23C-CDRT4, NCOR1, TRPV2, AC093484.2, ENSG00000239203, SNHG29, ENSG00000277108, AC093484.4, SNORD49A, ZNF287, LINC02090, AC104024.3, MPRIP, FLCN, ENSG00000264187, MED9, RASD1, ENSG00000273948, ENSG00000274836, MIR6777, DRG2, MIEF2, SHMT1, FOXO3B, ZNF286B,
TRIM16L, AC007952.6, MFAP4, ENSG00000262681, ENSG00000230607, ULK2, AC015726.1, SPECC1-DT, CCDC144CP, USP22, TMEM11, TMEM11-DT, AC129926.2, SYPL1P2, NLK, AC061975.1, VTN, SARM1, AC002094.4, ENSG00000279532, AC015917.2, ALDOC, BLTP2, PROCA1, RAB34,
NEK8, ENSG00000264138, ERAL1, ENSG00000264066, MIR451B, MIR144, MIR4732, MIR451A, LOC101927018, NUFIP2, TP53I13, ENSG00000290082, AC104564.3, ANKRD13B, CORO6, AC104564.2, AC023389.1, EFCAB5, NSRP1, AC104984.2, hsa-mir-423, MIR423, MIR3184, SLC6A4, ADAP2,
RNF135, AC138207.4, NF1, MIR4733HG, MIR4733, RAB11FIP4, MIR193A, AC003101.2, ENSG00000265863, UTP6, ENSG00000265574, ENSG00000277511, RHOT1, LNCMB1, RHBDL3, ENSG00000287506, C17orf75, ZNF207, MIR632, CDK5R1, H2BN1, TMEM98, CCL2, CCL8, RAD51D,
AC022916.4, SLFN11, AC015911.5, SLFN14, ENSG00000267321, PIGW, MYO19, MRM1, ENSG00000275613, ACACA, TADA2A, DUSP14, ENSG00000289110, AC243571.2, DDX52, HNF1B, SOCS7, ARHGAP23, LOC101929494, SRCIN1, EPOP, MLLT6, LRRC37A11P, RDM1P5, PLXDC1,
RPL19, ENSG00000265460, STARD3, MIEN1, GRB7, GSDMA, ENSG00000265799, NR1D1, ENSG00000279199, RAPGEFL1, ENSG00000287644, ENSG00000279806, CCR7, AC004231.3, KRTAP2-3, AC019349.1, KRT19, HAP1, KLHL11, CNP, DNAJC7, C17orf113, DHX58, RAB5C, ENSG00000267261,
ENSG00000267658, KCNH4, GHDC, STAT3, CAVIN1, HSD17B1, HSD17B1-AS1, MLX, PSMC3IP, AC067852.5, TUBG2, PLEKHH3, AC100793.2, ENSG00000267765, WNK4, CNTD1, COA3, AARSD1, BRCA1, NBR1, ENSG00000267002, ENSG00000267340, LOC124904137, ARL4D, DUSP3,
CD300LG, ENSG00000261514, LSM12, ASB16, MIR6782, AC003043.2, SLC25A39, LOC124904009, ITGA2B, FZD2, CCDC43, ENSG00000279879, KIF18B, ENSG00000267334, PLCD3, FMNL1, ENSG00000267121, ENSG00000233483, ENSG00000267278, MAP3K14, CRHR1, MAPT, KANSL1, KANSL1-AS1, ENSG00000262539
